# NR1H4 (nuclear receptor subfamily 1 group H member 4)

Organism: Homo sapiens
Source: ChEA3 tissue library, endocrine glands
Content: genes co-expressed with the factor in samples of this tissue

Co-expressed genes (300):
PA2G4P2, FGF4, RP11-577N1.2, RP5-972B16.2, RP11-142L4.3, RP11-748H22.1, CTD-2576F9.1, AC138744.2, SOCS5P4, AC023491.2, AC068137.13, HBZ, HMGN2P7, SLC5A10, FTH1P2, RPL10AP1, DBF4B, PMCHL2, AC145141.1, RP1-278E11.3, MROH8, ARHGAP4, CYP3A4, KRTAP9-6, RP11-444E17.6,
RDH5, SNX29P2, RP11-220D10.1, SLC47A2, TFPT, FLJ42102, CES3, PNKD, MTND6P22, R3HDM4, RP11-557J10.3, RNASEH1, EPM2A, ARL6IP6, ELP6, PRLHR, AC063976.7, OGN, WNT7A, RSPH10B2, RSPH10B, CATSPERH, TPTE2P2, B4GALT3, CTD-2179L22.1,
TMEM70, RP5-827C21.1, RPS26P11, COQ5, TMEM236, ZNF846, NINJ2, TDRD3, ERCC1, CEACAM8, TAFA5, MYCBP, RP11-69H7.2, EFCAB3, AP000936.1, SURF2, RP11-74M13.4, TSPAN7, TDP2, ADIPOR1, RPL10P1, TAL1, DBF4, TMSB15B, RP11-214O14.1,
RPS20P22, AIRIM, MTSS2, CABYR, POM121L7P, RP11-25I15.1, GAPDHP58, MEI1, UBBP1, KIF5C, RPL23P11, RP11-644F5.10, CDPF1, RPS19BP1, GSPT1, RAB26, AC107983.4, MDS2, LY9, NCAM1, ALAS2, PRR5, OMD, ASB9, FYB2,
FPGT, PDZK1IP1, DPY19L1P1, CTC-454I21.3, TMEM205, RHOBTB1, ZNF585A, MEST, MYCBPAP, ARHGAP42P4, ADPRS, MRPL54, FTH1P12, ZCCHC3, RP11-438J1.1, TSPAN31, CDKN2D, AMDHD1, RPL7AP30, HEXIM1, PRR23C, TMEM135, AP1M1, SPINK1, ZNF470,
ZNF669, HBD, PNMA2, RASSF9, STK17A, RPL7AP8, BTBD8, AC110926.4, SAMTOR, DYNLRB1, FIS1, C9orf78, ASB11, GOT1, RP11-507M3.1, C2CD4A, MRPL30, NACA4P, RNASE10, AB019441.29, MRPS14, NAPA, HOGA1, RBM43, NUDCD2,
HSPB9, FAM186A, HYKK, ADAM29, ACKR2, INHBE, IMMP1L, ABI1, RPL6P27, LDLRAD3, SYNJ2BP-COX16, AKAP7, ZNF100, ARPIN, CDC34, AC018738.2, RPL10P15, ZFPL1, RPS4XP22, CTD-2245F17.3, CFAP300, EXOSC8, C9orf85, ETF1P2, HES2,
ZNF233, TENT5C, SMOX, ZNF99, RPS26P3, NME1, TTC9C, MAGEB10, RP11-51O6.1, BNIP3L, ZNF596, APC, SETDB2, CA2, MAST1, CHTF8, LRRC37A5P, SOCS5, RUNDC1, NIPSNAP2, GPR155, HUNK, TMEM78, KIAA1191, DCAF12,
ESCO1, ST20, MROH7-TTC4, RGN, QTMAN, FRRS1, NCBP3, RUNDC3A, FRG2, RP5-864K19.6, GAPDHP70, NDUFA13, CSMD2, DELEC1, RFX4, LRRN4CL, STYX, ALPP, FAM217B, C17orf75, MKRN1, RPL23AP63, MTCO1P25, GUSBP3, BCO2,
EGFL8, CDC37L1, SLC25A37, ZNF543, NUDT1, RPL3P2, HPS1, XXBAC-BCX105G6.12, CRLF2, RP11-134K1.2, TUBB4AP1, FAM78A, RP3-449O17.1, AC144530.1, ISCA1P1, RWDD2B, AC016708.2, FAXC, KCNG1, GAPDHP1, SPON2, HSD11B1L, CCL16, EIF3M, P2RY6,
IL21R, CHST9, RP11-61L23.2, RP11-613M10.8, HSP90AB7P, PCDHB2, TMC2, AC069542.1, COA4, VAT1, AC104389.1, CTC-260F20.3, EEF1A1P6, ZNF343, TTC8, IHO1, MED20, RPL5P5, SS18L1, FMC1, RRM1, RAB40C, RIMS2, NIFKP4, ASB16,
ETNK2, TBC1D30, GTF2IP11, MFSD11, L1TD1, SAV1, ZKSCAN5, RNFT2, KAT14, ODAD3, NQO2, HBB, GAPDHP65, NHEJ1, FCAR, RP11-64C12.3, EMCN, GSTA4, TLCD2, MYZAP, MRPL44, NCF1, ABCB10, DOCK8-AS1, AC083899.1
